Relations of Homo sapiens FRAS1 in MSigDB transcription factor motif sets, through Pathway Commons

FRAS1 has its expression controlled by FOXJ2; LEF1; MYB; REPIN1; TFAP4; ZIC1.